Organism: Mus musculus
Source: Enrichr library MGI Mammalian Phenotype Level 4 2024
Set type: genes associated with a phenotype
Resource: http://www.informatics.jax.org/

Genes (29):
- Meiosin (meiosis initiator)
- Ago4 (argonaute RISC catalytic subunit 4)
- Ube2b (ubiquitin-conjugating enzyme E2B)
- Hsf1 (heat shock factor 1)
- Tet1 (tet methylcytosine dioxygenase 1)
- Spata22 (spermatogenesis associated 22)
- Trip13 (thyroid hormone receptor interactor 13)
- Top6bl (TOP6B like initiator of meiotic double strand breaks)
- THUMPD3-AS1
- Mei4 (meiotic double-stranded break formation protein 4)
- Rec8 (REC8 meiotic recombination protein)
- Stag3 (STAG3 cohesin complex component)
- Tdrd9 (tudor domain containing 9)
- Kctd19 (potassium channel tetramerisation domain containing 19)
- Mir202 (microRNA 202)
- Hsf2 (heat shock factor 2)
- Msh5 (mutS homolog 5)
- Mybl1 (Myb proto-oncogene like 1)
- Syce3 (synaptonemal complex central element protein 3)
- Cep63 (centrosomal protein 63)
- Tdrkh (tudor and KH domain containing protein)
- Rec114 (REC114 meiotic recombination protein)
- Spdya (speedy/RINGO cell cycle regulator family, member A)
- Meioc (meiosis specific with coiled-coil domain)
- Spo11 (SPO11 initiator of meiotic double stranded breaks)
- Hormad1 (HORMA domain containing 1)
- Dmrtb1 (DMRT-like family B with proline-rich C-terminal, 1)
- Rad21l (RAD21-like (S. pombe))
- Syce1 (synaptonemal complex central element protein 1)

Gene list: Abnormal Synaptonemal Complex MP:0009452
